# positive regulation of proteolysis involved in cellular protein catabolic process

Organism: Homo sapiens
Source: Harmonizome dataset GO Biological Process Annotations
Set type: biological process
Association: gene-biological process associations from curated gene annotations
Measurement: association by literature curation

Any process that activates or increases the frequency, rate or extent of proteolysis involved in cellular protein catabolic process. (Gene Ontology, GO_1903052)

Genes (144):
AKT1, ANAPC1, ANAPC10, ANAPC11, ANAPC2, ANAPC4, ANAPC5, ANAPC7, ATP5IF1, AURKA, AXIN1, BBS7, BTRC, CAV3, CCDC22, CCNB1, CDC16, CDC20, CDC23, CDC26, CDC27, CDK1, CDK5RAP3, CEBPA, CLU,
COP1, CSNK1D, CTSC, CUL1, CUL3, DAB2, DAB2IP, DDRGK1, DISC1, DLGAP5, DTHD1, DVL1, EGF, ESPL1, FBXO22, FBXO5, FBXW7, FZR1, GBA1, GCLC, GSK3B, HERPUD1, HSPBP1, IL33, KCNE2,
KEAP1, LRRK2, MDM2, NKD2, NSMCE2, NUB1, OSBPL7, PIAS1, PLK1, PLK2, PLK3, PRICKLE1, PRKN, PSEN1, PSMA1, PSMA2, PSMA3, PSMA4, PSMA5, PSMA6, PSMA7, PSMA8, PSMB1, PSMB10, PSMB11,
PSMB2, PSMB3, PSMB4, PSMB5, PSMB6, PSMB7, PSMB8, PSMB9, PSMC1, PSMC2, PSMC3, PSMC4, PSMC5, PSMC6, PSMD1, PSMD10, PSMD11, PSMD12, PSMD13, PSMD14, PSMD2, PSMD3, PSMD4, PSMD5, PSMD6,
PSMD7, PSMD8, PSMD9, PSME1, PSME2, PSME3, PSME4, PSMF1, PTEN, PTK2, PTK2B, RACK1, RB1, RCHY1, RNF139, RNF180, RPS27A, SIRT2, SKP1, SMAD7, SMC5, SMURF1, SOCS4, SOCS5, STUB1,
SUMO1, SUMO2, SUMO3, TAF1, TRIB1, TRIB2, TRIB3, TRIM67, UBA52, UBB, UBC, UBE2C, UBE2D1, UBE2E1, UBE2V2, USP5, VCP, XBP1, ZFAND2A

Link: http://amigo.geneontology.org/amigo/term/GO:1903052
